Organism: Homo sapiens
Source: GenCC gene-disease validity submissions

Genes (1):
- CTSD (cathepsin D): supportive (autosomal recessive, Orphanet) PMID:32412666 PMID:34684815

Disease: late infantile neuronal ceroid lipofuscinosis 10
Identifier: MONDO:0979372
